Organism: Mus musculus
Source: Mouse Genome Informatics, Mammalian Phenotype annotations of single-gene genotypes

Genes whose perturbation gives this phenotype (2):
- Etv1 (ets variant 1): Etv1<tm1Tmj>/Etv1<+> PMID:11891988; Etv1<tm2Tmj>/Etv1<+> PMID:11891988
- Ntrk1 (neurotrophic tyrosine kinase, receptor, type 1): Ntrk1<tm2(Ntrk3)Apat>/Ntrk1<tm2(Ntrk3)Apat> PMID:15247919

Phenotype: increased muscle spindle number
greater number of the sensory organs in muscle that are involved in the stretch reflex
Identifier: MP:0008485
Synonyms: increased Kuhne spindle number; increased neuromuscular spindle number
Parent terms: is a abnormal muscle spindle morphology
